diphthine-ammonia ligase activity
Arabidopsis thaliana, Gene Ontology annotations

Catalysis of the reaction: ATP + diphthine + NH4 = ADP + diphthamide + H+ + phosphate.

Identifier: GO:0017178
Parent terms: is a acid-ammonia (or amide) ligase activity
Aspect: molecular function
Evidence codes: IBA biological aspect of ancestor; IEA electronic annotation

Genes annotated directly (1):
- AT3G04480 (endoribonuclease): enables, IEA; IBA
